Organism: Homo sapiens
Source: Enrichr library lncHUB lncRNA Co-Expression
Set type: genes whose expression correlates most with the named gene across public RNA-seq samples
Resource: https://amp.pharm.mssm.edu/lnchub/

Genes (100):
ACTR3C, ADAM20, AFF4, ALDH1L2, ANKRD36, ANKRD36B, ANKRD36C, ANKRD61, BLID, BOLL, BROX, CCDC7, CDKL2, CDR1, CFAP47, CLOCK, CNMD, CPLANE1, DNAH14, DNAJB14, DSPP, EDEM3, EDIL3, ELK4, EXD1,
EXOC8, EYS, FAM227A, FBXO28, FER, FNDC3B, GCNT7, GDAP2, GJA9, GLIPR1L1, GLRA1, GPR82, HAPSTR1, KCNQ3, KCNRG, KDM7A, KIAA0825, KRABD5, LPP, LRRC74A, MAP3K2, MUC16, OCLM, OR10D3, OR1J1,
OR52E5, OR8D2, OR8G1, PHC3, PKHD1L1, PLEKHA3, POU5F2, PP2D1, PURB, PUS7L, RDH10, RESF1, RGS17, RIMOC1, RLIM, RO60, ROS1, RPS6KA3, SFT2D2, SLFN5, SPATA12, SPINT4, SPMIP2, SPRY3, TAS2R13,
TAS2R19, TAS2R30, TAS2R39, TAS2R50, TMEM167A, TMEM65, TOR1AIP2, TRDMT1, TRIM13, TVP23C, TXNDC8, TYW5, UBE2W, UBN2, USP45, WDR74, WFDC13, XPR1, ZNF124, ZNF451, ZNF493, ZNF674, ZNF678, ZNF724, ZNF81

Gene list: LINC02468
